Organism: Arabidopsis thaliana
Source: Gene Ontology annotations
Aspect: molecular function
Evidence codes: EXP inferred from experiment; IBA biological aspect of ancestor; IEA electronic annotation; ISS sequence or structural similarity

Genes annotated directly (1):
- AT3G23940: enables, EXP PMID:29995859; IEA; ISS; IBA

GO term: dihydroxy-acid dehydratase activity
Catalysis of the reaction: (2R)-2,3-dihydroxy-3-methylbutanoate = 3-methyl-2-oxobutanoate + H2O.
Identifier: GO:0004160
Parent terms: is a hydro-lyase activity
